anterior/posterior axon guidance
Gallus gallus, Gene Ontology annotations

The process in which the migration of an axon growth cone is directed to a specific target site along the anterior-posterior body axis in response to a combination of attractive and repulsive cues. The anterior-posterior axis is defined by a line that runs from the head or mouth of an organism to the tail or opposite end of the organism.

Identifier: GO:0033564
Synonyms: anterior-posterior axon guidance; anterior/posterior axon pathfinding
Parent terms: is a axon guidance
Child terms with annotated genes: dorsal spinal cord interneuron posterior axon guidance (1); dorsal spinal cord interneuron anterior axon guidance (1)
Aspect: biological process
Evidence codes: IBA biological aspect of ancestor

Genes annotated directly (2):
- UNC5A (unc-5 netrin receptor A): involved in, IBA
- UNC5B (unc-5 netrin receptor B): involved in, IBA

Further genes annotated to more specific terms (2):
LHX1, LHX9
